Disease: myotonic dystrophy type 2
Species: Homo sapiens
Database: GenCC gene-disease validity submissions
Identifier: MONDO:0011266

Genes (1):
- CNBP (CCHC-type zinc finger nucleic acid binding protein): strong (autosomal dominant, Labcorp Genetics (formerly Invitae)) PMID:11486088 PMID:12588852; supportive (autosomal dominant, Orphanet) PMID:20301639; definitive (autosomal dominant, G2P) PMID:11486088 PMID:12970845
